Organism: Homo sapiens
Source: MSigDB 2026.2.Hs, Human Phenotype Ontology

Members (6):
CC2D2A FREM2 PPFIA3 PLEC ITGA6 ITGB4

Set: HP_APLASIA_OF_THE_BLADDER
Aplasia of the bladder. Aplasia (absence) of the urinary bladder. [https://orcid.org/0000-0002-0736-9199]
Exact source: HP:0010477
